PMC6996360-HEP4-4-219-s001.xlsx-M0 M2-down-Ensembl Gene Name
Homo sapiens, Enrichr library Rummagene signatures

Study: PMC6996360
Set type: gene sets mined from supplementary tables of open-access papers
Resource: https://rummagene.com/

Labelled down (26):
AMY1B, AMY1A, SAA2, TNFRSF11A, AMY1C, FAM117B, NFKBIZ, SAA1, DRC8, PTPRB, MTRR, ISYNA1, TTLL1, CPA1, AMY2B, SPAG4, AMY2A, TPCN1, CMSS1, DPEP1, TIE1, SLC39A13, PSMG3, SYTL2, DNASE1L3,
ICMT
